Organism: Homo sapiens
Source: ChEA3 tissue library, retina
Content: genes co-expressed with the factor in samples of this tissue

Co-expressed genes (300):
RPL13P12, CCDC74BP1, RP11-346M5.1, CHCHD2P8, FCGR2A, CARD11, BANF1P3, KMT5AP1, CKS1BP6, MAPK9, RP11-169K16.8, RPS2P2, CTA-351J1.1, PSAT1P1, UBE2SP2, AC004692.5, RPS2P48, RPS2P46, IPO8P1, RNASEK-C17orf49, RPL21P4, RP11-24H1.1, CBX3P1, RPS7P14, AC091492.2,
KRT8P36, RPL10P1, HMGN2P13, HNRNPA1P38, AC090498.1, EEF1A1P4, AC139143.2, RP11-465N4.2, RPL3P7, LDHAP7, KRT18P1, RPL12P19, RP5-878I13.1, KRT18P8, NUS1P1, RP11-183G22.1, LDHAP4, GAPDHP58, KRT8P13, MSNP1, KRT8P48, RP11-219G10.1, GAPDHP31, RP11-941H19.1, RPSAP4,
AC073072.7, CTD-2086L14.1, RP11-553P9.1, ACTG1P11, ACTG1P2, RPS7P10, SERPINH1P1, HSPA8P16, KRT18P47, RPL5P5, RPL7P19, RP11-447H19.1, NKX2-8, RPS10P27, ZNF648, KRT8P1, HNRNPA1P27, CTC-260F20.3, RP11-324J13.1, KRT8P9, TREX2, AP000281.1, RPL12P33, AC073610.5, ANXA2P3,
RPL3P1, RPSAP3, KRT8P22, RP11-356M20.2, KRT8P24, RPSAP55, RPL13AP3, LSMEM2, EEF1A1P24, GAPDHP38, RPL10AP6, RPL21P75, SIAE, GAPDHP73, AL021546.6, RPSAP29, RP11-429H5.1, RP11-83J16.1, UBE2SP1, FAUP1, CCT6P2, RP11-7G12.1, RPL7AP34, RP11-451M19.2, RPL12P35,
KRT18P27, HNRNPA1P11, RPS3P6, RPLP0P11, KRT8P35, RP11-113C12.2, RPL32P31, RP1-140J1.4, RP11-824M15.3, RP1-102E24.1, RP4-765C7.2, RPSAP8, PSME2P2, KRT8P7, ACTBP2, RPS2P35, KRT8P5, RPSAP45, PFN1P1, RPL36A-HNRNPH2, TUBBP2, RP11-624L12.1, RP11-793K1.1, RP11-568J23.1, RPL17P33,
SLC5A2, HSPA8P8, RP11-112J1.1, RP11-439L8.2, RPL35P1, RP11-209A2.1, PKMP1, RPL17P26, CNN2P4, RPL23AP37, RP11-36C20.1, EEF1GP8, CFL1P2, RPL5P3, RPL9P7, RPL3P5, RP11-438L7.3, HINT3, KRT18P65, RP11-371E8.2, RP11-12M9.3, KRT8P10, RPL13AP2, RPL9P18, RPL7P46,
EEF1A1P29, AC007679.1, EIF4BP3, TUBAP2, NPM1P12, RP11-134G8.6, RP11-12M9.4, RP11-564A8.4, RP11-977G19.10, TUBBP6, RP11-887P2.3, RP11-114H7.1, CIMIP2A, HNRNPA1P35, RP11-393N4.2, HSPA8P9, HNRNPKP4, EEF1A1P30, RP11-133K1.1, PTCD1, RP11-691N7.6, RPL7P12, AC097711.1, CHCHD2P9, FHP1,
HSPA8P1, AC005795.1, RPSAP61, FAR1P1, RPL13P, HSPA8P5, EIF4BP9, CTC-484M2.1, RPSAP17, CTD-2311A18.1, RP11-778D9.4, C19orf48P, RP5-1118D24.2, RPSAP66, RP11-170M17.2, RPL3P9, KRT8P42, RPL15P18, KRT8P14, EEF1A1P17, RPSAP42, PA2G4P2, RP11-159H3.1, HSPD1P7, RP11-478B9.3,
CROCCP5, HNRNPA1P63, HMGB1P20, RP3-375P9.2, HNRNPKP1, RPS2P4, RP11-193H5.2, EEF1A1P14, SNRPB, RP11-471B18.1, RP11-630I5.1, PSMC1P2, RP11-397E7.1, RP11-591L14.1, HNRNPCP2, LDHBP2, RP11-122G18.7, GTF2IRD1P1, RPS3AP40, RPSAP11, RP11-401L13.4, TUBBP1, PKMP5, RP5-827C21.1, HMGB1P10,
RP1-49C23.1, RPL7P48, RP11-488L18.1, RP1-40G4P.1, KB-1683C8.1, KRT18P10, RP3-342P20.2, RP5-1057J7.1, YDJC, FTH1P21, ACTG1P23, CTD-2186M15.1, EIF4A1P9, RPSAP46, RPL29P12, RPL23AP46, RP11-475C16.1, RPSAP47, RPL7AP30, TWF1P1, PTGDR2, GAPDHP2, CTB-33G10.1, RP11-111F16.2, GAPDHP24,
RPSAP19, RPS26P54, RP11-296P7.4, KRT8P20, H2AX, HMMR, RPL7AP8, KRT8P45, RP11-490H24.5, RPL13AP7, HSPD1P1, RP11-84H6.1, IKBKGP1, RPL12P4, RP11-146N23.1, RPSAP43, RP11-372E1.1, RPSAP76, EEF1A1P5, ARIH2P1, RPL10P3, KRT18P11, CTC-448F2.3, RPS15AP24, RPS10P3,
KRT18P3, RPS26P13, RP11-734J24.1, RPL3P8, BIRC5, RPL5P6, CTD-2063L20.1, RP11-79P5.10, KRT18P18, RP11-730G20.2, RPS3AP43, RP5-862P8.3, KRT8P11, RP11-7D5.2, KRT8P41, RPL12P42, RP11-140L24.4, EIF4A1P10, EEF1A1P22, KRT8P17, GAPDHP68, RNF166, RPSAP53, RPL19P21, PPIAL4F

Transcription factor: NKX2-1 (NK2 homeobox 1)
